# HG-6-64-01_A-375

Organism: Homo sapiens
Source: Harmonizome dataset LINCS Kinativ Kinase Inhibitor Bioactivity Profiles
Set type: chemical bioactivity profile
Association: kinase-chemical bioactivity profile associations by percent inhibition of kinase by small molecule in cell line
Measurement: chemical bioactivity

Positive association (4):
CSK, LYN, ABL1, MAP3K20

Negative association (1):
PI4KB
